Organism: Homo sapiens
Source: ChEA3 tissue library, other lower GI
Content: genes co-expressed with the factor in samples of this tissue

Co-expressed genes (300):
PPP3R1 KCTD9 TWF1 DDX3X FBXO11 FAM8A1 YWHAZ MARCHF5 SLC25A46 PDCD6IP CHUK PPTC7 PRDM10 WDR26 CNOT6 PPP4R3B UBQLN1 PPP3CB UBE2D3 UBA5 CPOX RNF11 FBXL3 GABPA UHMK1
BNIP2 CDC50A YES1 DPP8 FMR1 G3BP2 SLC19A2 C2CD5 UBL3 RNF139 PRKAA1 TMX3 PPP1CB VAMP7 ARF6 RABGGTB FHIP2A TMED7 IPO7 CCNJ TNKS2 PAIP1 LEMD3 FAR1 CD46
ATAD1 PURB ZXDB RB1 SCYL2 PTPN11 BTBD1 CGGBP1 ZBTB33 CAPZA1 CLDN12 STXBP3 LIG4 IGIP SCOC PTBP3 CPNE3 LYSMD3 SEL1L MIS12 TBC1D15 FEM1C PPM1A MTMR6 UBA3
MTFR1 PJA2 ZMPSTE24 AGPS MBTD1 AZIN1 PRKAR1A OSBPL11 TRAPPC13 RANBP6 RAB10 ACTR2 MAP3K2 MICU2 ZC3H7A HS2ST1 TBK1 FAM20B SMIM13 STRN YOD1 PUM2 DCK PHF10 MYSM1
NDFIP1 RBM27 BMI1 YTHDC2 TMEM87B TMED2 SMIM15 USO1 UBE2J1 TRMT1L NAA30 PICALM FBXO30 EGLN1 FBXO3 TBC1D23 OPA1 ZNF655 ZHX1 BPNT2 DDX6 PNRC2 AGL LANCL1 NUFIP2
ABHD13 RAB5A PLPP6 ADAM10 GNA13 ZNF770 ZNF664 FBXW2 ZBTB1 INSIG2 RAB14 GTF2A1 ZBTB6 CLDND1 TBCEL VPS26A FEM1B TAF5 NRAS DESI2 SRP9 EXOC8 CARNMT1 CH17-258A22.4 ZBTB11
CREBZF GRSF1 NEK7 RAP2A ZDHHC17 ZMYND11 TRAPPC8 DYNC1LI2 PCMTD2 TOMM70 DCUN1D1 DLD USPL1 SNX14 UBA6 ZBTB2 PPP2R2A MANEA RCOR3 EDEM3 RAD23B ZBTB26 RNF146 CBFB BZW1
MIER3 EFR3A SRSF1 RAB6A NXT2 TTC13 VAPA PPP4R1L PAXBP1 POLR2B RCHY1 UBE4A SLC35A5 CMTR2 RRM2B RP11-488L18.4 MARCHF7 ORMDL1 PPP4R3A CNOT8 ACTR3 CUL2 YWHAG UBE2G1 PRPF39
MAP3K7 ZNF700 SOS1 SLC25A24 RAB12 IMPACT TMEM123 ZFAND5 TRAPPC6B ABI1 SEPTIN10 ERO1B SLC25A36 PCMTD1 SLC71A1 BROX CHIC1 VAMP4 ITCH SPCS3 ZNF25 MFAP3 SOCS4 QKI SLC35A1
RNF38 FAM76B YAP1 TIGD7 SERINC1 SLC30A9 ZNF12 PAQR3 HIGD1A DDHD2 BIRC2 ABHD17B SACM1L ZDHHC20 SHLD2 DCUN1D4 G3BP1 CMPK1 WWP1 LRRC40 IREB2 PRKCI PAN3 MSL2 GOLT1B
IPO8 DCLRE1A RBM18 PITPNB PAFAH1B1 HNRNPH2 SIRT1 INTS2 ABCE1 LARP4 SMARCA5 GNPDA2 CDV3 SYPL1 NUDT12 CANX ARPP19 LAMTOR3 CDKN1B ANKRD13C TADA1 STAM2 STT3B NFYA EIF2A
C6orf120 IKZF5 ZNRF2 ETNK1 ELOCP19 TMEM263 CALM2P2 PYURF HNRNPU CUL3 TTC14 ELMOD2 UBTD2 AC069282.6 TENT2 CERT1 LTN1 PLEKHF2 IBTK SGPP1 CACNA2D1 FBXO28 KIF5B USP12 NEDD1

Transcription factor: ETV3 (ETS variant transcription factor 3)
